GO term: diacylglycerol lipase activity
Species: Arabidopsis thaliana
Database: Gene Ontology annotations
Description: Catalysis of the reaction: a diacylglycerol + H2O = a fatty acid + a monoacylglycerol + H+.
Identifier: GO:0120516
Parent terms: is a lipase activity
Aspect: molecular function
Evidence codes: IDA direct assay

Genes annotated directly (1):
- AT3G14360 (alpha/beta-Hydrolases superfamily protein): enables, IDA PMID:29178188
